FRS2 (Saccharomyces cerevisiae): relations recorded in curated interaction databases

FRS2 interacts with CCT3 (BioGRID) [PMID 18511909]; LSM1 (BioGRID) [PMID 23222640]; NAF1 (IntAct) [PMID 14690591].